diphthine methylesterase activity
Xenopus laevis, Gene Ontology annotations

Catalysis of the reaction: diphthine methyl ester + H2O = diphthine + H+ + methanol.

Identifier: GO:0061685
Parent terms: is a carboxylic ester hydrolase activity
Aspect: molecular function
Evidence codes: IEA electronic annotation

Genes annotated directly (1):
- dph7.L (diphthamide biosynthesis 7 L homeolog): enables, IEA
